Short hard palate
Homo sapiens, DisGeNET, all sources

UMLS: C4023918
Class: Anatomical Abnormality

Score 0.1 to 0.3 (7):
- COL2A1 (collagen type II alpha 1 chain)
- DVL1 (dishevelled segment polarity protein 1)
- DVL3 (dishevelled segment polarity protein 3)
- GLI2 (GLI family zinc finger 2)
- SNRPB (small nuclear ribonucleoprotein polypeptides B and B1)
- WNT5A (Wnt family member 5A)
- SELENON (selenoprotein N)
